Compound: UNII-X6H65DT067
Species: Homo sapiens
Database: DSigDB
Evidence: text mining of abstracts

Genes named with it (3):
- IL6 (interleukin 6): PMID 23625090, 23625090, 24899608, 23318714, 22362494
- COMT (catechol-O-methyltransferase): PMID 20642448, 22278964, 24271646, 23476919, 22123108
- ALB (albumin): PMID 20353738, 22854879, 20538836, 20538836, 22567264, 21923847
